Hippotragus equinus: curated Gene Ontology annotations
Source: UniProt-GOA
Evidence codes: ISS sequence or structural similarity

mitochondrial inner membrane (cellular component, GO:0005743)
- MT-CYB (Cytochrome b): located in, ISS
